Cucumis sativus: curated Gene Ontology annotations
Source: UniProt-GOA
Evidence codes: EXP inferred from experiment; IDA direct assay; ISS sequence or structural similarity; NAS non-traceable author statement

(3S)-3-hydroxyacyl-CoA dehydrogenase (NAD+) activity (molecular function, GO:0003857)
- Q39659 (Glyoxysomal fatty acid beta-oxidation multifunctional protein MFP-a): enables, EXP PMID:8051146

1-aminocyclopropane-1-carboxylate synthase activity (molecular function, GO:0016847)
- Csa_6G496450 (1-aminocyclopropane-1-carboxylate synthase): enables, ISS

3-hydroxyacyl-CoA dehydratase activity (molecular function, GO:0018812)
- Q39659: enables, IDA PMID:8051146

3-hydroxybutyryl-CoA epimerase activity (molecular function, GO:0008692)
- Q39659: enables, IDA PMID:8051146

RNA binding (molecular function, GO:0003723)
- Csa_1G464540 (Eukaryotic translation initiation factor 4E-1): enables, ISS

delta(3)-delta(2)-enoyl-CoA isomerase activity (molecular function, GO:0004165)
- Q39659: enables, IDA PMID:8051146

enoyl-CoA hydratase activity (molecular function, GO:0004300)
- Q39659: enables, IDA PMID:8051146

isocitrate lyase activity (molecular function, GO:0004451)
- P49296 (Isocitrate lyase): enables, ISS

miRNA binding (molecular function, GO:0035198)
- SRBP1 (Small RNA binding protein 1): enables, IDA PMID:31812689

siRNA binding (molecular function, GO:0035197)
- SRBP1: enables, IDA PMID:31812689

single-stranded RNA binding (molecular function, GO:0003727)
- SRBP1: enables, IDA PMID:31812689

translation initiation factor activity (molecular function, GO:0003743)
- Csa_1G464540: enables, ISS

cytoplasm (cellular component, GO:0005737)
- RPL5 (Large ribosomal subunit protein uL18): located in, ISS
- Csa_1G464540: located in, ISS

extracellular region (cellular component, GO:0005576)
- SRBP1: located in, IDA PMID:31812689

glyoxysome (cellular component, GO:0009514)
- P49296: located in, ISS
- Q39659: located in, NAS PMID:8051146

nucleus (cellular component, GO:0005634)
- RPL5: located in, ISS
- Csa_1G464540: located in, ISS

RNA transport (biological process, GO:0050658)
- SRBP1: involved in, IDA PMID:31812689

defense response to virus (biological process, GO:0051607)
- Csa_1G464540: involved in, ISS

extracellular transport (biological process, GO:0006858)
- SRBP1: involved in, IDA PMID:31812689

fatty acid beta-oxidation (biological process, GO:0006635)
- Q39659: involved in, IDA PMID:8051146

miRNA transport (biological process, GO:1990428)
- SRBP1: involved in, IDA PMID:31812689

regulation of defense response to virus (biological process, GO:0050688)
- SRBP1: involved in, IDA PMID:31812689

translational initiation (biological process, GO:0006413)
- Csa_1G464540: involved in, ISS
